# ribonucleoprotein complex binding

Organism: Mus musculus
Source: miEAA, miRPathDB GO Molecular function mature

microRNAs (7):
- mmu-miR-1a-3p
- mmu-miR-196b-5p
- mmu-miR-1839-5p
- mmu-miR-222-3p
- mmu-miR-331-5p
- mmu-miR-196a-5p
- mmu-miR-206-3p
